Organism: Mus musculus
Source: SMPDB, Enrichment Map gene sets
Note: members projected from human orthologs

Genes (9):
Atp4a, Atp4b, Ca1, Cckbr, Chrm3, Gast, Hrh2, Sst, Sstr4

Pathway: Nizatidine Action Pathway
Identifier: SMP0000233
